positive regulation of phosphatidylserine exposure on apoptotic cell surface
Homo sapiens, Gene Ontology annotations

Any process that activates or increases the frequency, rate or extent of phosphatidylserine exposure on apoptotic cell surface.

Identifier: GO:1905782
Synonyms: positive regulation of externalization of phosphatidylserine; up regulation of externalization of phosphatidylserine; up regulation of phosphatidylserine exposure on apoptotic cell surface; up-regulation of externalization of phosphatidylserine; up-regulation of phosphatidylserine exposure on apoptotic cell surface; upregulation of externalization of phosphatidylserine
Parent terms: is a positive regulation of phospholipid translocation; is a regulation of phosphatidylserine exposure on apoptotic cell surface
Regulates: positively regulates phosphatidylserine exposure on apoptotic cell surface
Aspect: biological process
Evidence codes: IDA direct assay

Genes annotated directly (2):
- FASLG (Fas ligand): involved in, IDA PMID:24904167
- XRCC4 (X-ray repair cross complementing 4): involved in, IDA PMID:33725486
